ribonuclease MRP complex
Macaca mulatta, Gene Ontology annotations

A ribonucleoprotein complex that contains an RNA molecule of the snoRNA family, and cleaves the rRNA precursor as part of rRNA transcript processing. It also has other roles: In S. cerevisiae it is involved in cell cycle-regulated degradation of daughter cell-specific mRNAs, while in mammalian cells it also enters the mitochondria and processes RNAs to create RNA primers for DNA replication.

Identifier: GO:0000172
Synonyms: ribonuclease mitochondrial RNA processing complex; RNase MRP complex
Parent terms: is a sno(s)RNA-containing ribonucleoprotein complex; is a endoribonuclease complex
Aspect: cellular component
Evidence codes: IBA biological aspect of ancestor; IEA electronic annotation

Genes annotated directly (4):
- RPP25L (ribonuclease P/MRP subunit p25 like): part of, IBA
- RPP40 (ribonuclease P/MRP subunit p40): part of, IBA; IEA
- POP1 (POP1 homolog, ribonuclease P/MRP subunit): part of, IEA; IBA
- POP5 (POP5 ribonuclease P/MRP subunit): part of, IBA; IEA

Genes annotated directly: part of, IEA (5):
POP7, RPP30, RMP64, POP4, RPP38
